Gene list: branchiomeric skeletal muscle development
Species: Homo sapiens
Database: Harmonizome dataset GO Biological Process Annotations 2015
Description: The process whose specific outcome is the progression of the branchiomeric skeletal muscle over time, from its formation to the mature structure. The branchiomeric muscle is derived from cranial mesoderm and controls facial expression, pharyngeal and laryngeal function, operating the jaw. The muscle begins its development with the differentiation of the muscle cells and ends with the mature muscle. Branchiomeric muscles of mammals correspond to the gill musculature of fish. (Gene Ontology, GO_0014707)
Link: http://amigo.geneontology.org/amigo/term/GO:0014707
Set type: biological process

Genes (3):
MSC, PITX1, TCF21
